Compound: GNF-PF-3716
Species: Homo sapiens
Database: DGIdb

Targets (10):
- APOBEC3F (apolipoprotein B mRNA editing enzyme catalytic subunit 3F): DTC
- APOBEC3G (apolipoprotein B mRNA editing enzyme catalytic subunit 3G): DTC
- ATXN2 (ataxin 2): DTC
- EHMT2 (euchromatic histone lysine methyltransferase 2): DTC
- HTT (huntingtin): DTC
- MAPK1 (mitogen-activated protein kinase 1): DTC
- MAPT (microtubule associated protein tau): DTC
- MITF (melanocyte inducing transcription factor): DTC
- NFE2L2 (NFE2 like bZIP transcription factor 2): DTC
- POLB (DNA polymerase beta): DTC
